Organism: Homo sapiens
Source: miEAA, miRBase Seed family mature

microRNAs (1):
- hsa-miR-942-3p

microRNA set: ACAUGGC
